# Ciliary Motility Disorders

Organism: Homo sapiens
Source: DisGeNET, all sources
Class: Disease or Syndrome

Score 0.3 or more (5):
DNAH5 RPGRIP1L IFT122 INPP5E DNAI2

Score 0.1 to 0.3 (50):
- AP1B1 (adaptor related protein complex 1 subunit beta 1)
- FOXJ1 (forkhead box J1)
- PCSK5 (proprotein convertase subtilisin/kexin type 5)
- SLIT2 (slit guidance ligand 2)
- CBY1 (chibby 1, beta catenin antagonist)
- TTLL1 (TTL family tubulin polyglutamylase complex subunit L1)
- DPCD (deleted in primary ciliary dyskinesia homolog (mouse))
- SPEF2 (sperm flagellar and cilia associated 2)
- CIROZ (ciliated left-right organizer protein containing ZP-N domains)
- GAS2L2 (growth arrest specific 2 like 2)
- DNAH8 (dynein axonemal heavy chain 8)
- DRC4 (dynein regulatory complex subunit 4)
- PRKAR1B (protein kinase cAMP-dependent type I regulatory subunit beta)
- RPGR (retinitis pigmentosa GTPase regulator)
- SPAG1 (sperm associated antigen 1)
- OFD1 (OFD1 centriole and centriolar satellite protein)
- DNAH11 (dynein axonemal heavy chain 11)
- CCNO (cyclin O)
- DNAAF11 (dynein axonemal assembly factor 11)
- DNAI1 (dynein axonemal intermediate chain 1)
- NME8 (NME/NM23 family member 8)
- ZMYND10 (zinc finger MYND-type containing 10)
- EPDR1 (ependymin related 1)
- HYDIN (HYDIN axonemal central pair apparatus protein)
- DNAAF5 (dynein axonemal assembly factor 5)
- CCDC40 (coiled-coil domain 40 molecular ruler complex subunit)
- ODAD2 (outer dynein arm docking complex subunit 2)
- DNAAF2 (dynein axonemal assembly factor 2)
- CDCA7L (cell division cycle associated 7 like)
- DNAH7 (dynein axonemal heavy chain 7)
- CFAP298 (cilia and flagella associated protein 298)
- DNAL1 (dynein axonemal light chain 1)
- RSPH3 (radial spoke head 3)
- DRC2 (dynein regulatory complex subunit 2)
- RSPH1 (radial spoke head component 1)
- DRC1 (dynein regulatory complex subunit 1)
- ODAD1 (outer dynein arm docking complex subunit 1)
- ODAD3 (outer dynein arm docking complex subunit 3)
- DNAAF1 (dynein axonemal assembly factor 1)
- TTC14 (tetratricopeptide repeat domain 14)
- DNAAF4 (dynein axonemal assembly factor 4)
- RSPH9 (radial spoke head component 9)
- CCDC39 (coiled-coil domain 39 molecular ruler complex subunit)
- MCIDAS (multiciliate differentiation and DNA synthesis associated cell cycle protein)
- RSPH4A (radial spoke head component 4A)
- DNAAF3 (dynein axonemal assembly factor 3)
- DNAAF19 (dynein axonemal assembly factor 19)
- DNAH8-AS1 (DNAH8 antisense RNA 1)
- FAM187A (family with sequence similarity 187 member A)
- DNAAF4-CCPG1 (DNAAF4-CCPG1 readthrough (NMD candidate))

Score below 0.1, mostly text-mined (4):
KIFC1, MLN, POLL, TUBB

UMLS: C0008780
